Organism: Homo sapiens
Source: Harmonizome dataset GDSC Cell Line Gene Expression Profiles
Set type: cell line
Association: gene-cell line associations by differential expression of gene across cell lines
Measurement: gene expression by microarray

High expression (149):
- HTR2A (5-hydroxytryptamine receptor 2A)
- PPBPP2 (pro-platelet basic protein pseudogene 2)
- UBE2H (ubiquitin conjugating enzyme E2 H)
- PDE1C (phosphodiesterase 1C)
- YWHAQ (tyrosine 3-monooxygenase/tryptophan 5-monooxygenase activation protein theta)
- LINC00312 (long independently transcribed non-coding RNA 312)
- CNN3 (calponin 3)
- CDO1 (cysteine dioxygenase type 1)
- RECK (reversion inducing cysteine rich protein with kazal motifs)
- PGRMC1 (progesterone receptor membrane component 1)
- PALLD (palladin, cytoskeletal associated protein)
- NR2E1 (nuclear receptor subfamily 2 group E member 1)
- LEFTY2 (left-right determination factor 2)
- STAMBP (STAM binding protein)
- ANXA2 (annexin A2)
- LMCD1 (LIM and cysteine rich domains 1)
- GFAP (glial fibrillary acidic protein)
- TAB2 (TGF-beta activated kinase 1 (MAP3K7) binding protein 2)
- KCTD9 (potassium channel tetramerization domain containing 9)
- ERBIN (erbb2 interacting protein)
- ANXA2P2 (annexin A2 pseudogene 2)
- CALD1 (caldesmon 1)
- AFAP1 (actin filament associated protein 1)
- ARL2BP (ARF like GTPase 2 binding protein)
- FABP7 (fatty acid binding protein 7)
- TOM1L2 (target of myb1 like 2 membrane trafficking protein)
- SRP14 (signal recognition particle 14)
- ECHDC1 (ethylmalonyl-CoA decarboxylase 1)
- PPP1CB (protein phosphatase 1 catalytic subunit beta)
- HAPLN1 (hyaluronan and proteoglycan link protein 1)
- PIPOX (pipecolic acid and sarcosine oxidase)
- SNX3 (sorting nexin 3)
- GPM6B (glycoprotein M6B)
- MSTN (myostatin)
- MOXD1 (monooxygenase DBH like 1)
- CXCL14 (C-X-C motif chemokine ligand 14)
- AGGF1 (angiogenic factor with G-patch and FHA domains 1)
- ZNF80 (zinc finger protein 80)
- TPMT (thiopurine S-methyltransferase)
- RCAN2 (regulator of calcineurin 2)
- RTN4 (reticulon 4)
- FZD3 (frizzled class receptor 3)
- CHN1 (chimerin 1)
- SEPTIN7 (septin 7)
- ZNF480 (zinc finger protein 480)
- GPC4 (glypican 4)
- RCN2 (reticulocalbin 2)
- PSMC2 (proteasome 26S subunit, ATPase 2)
- NRP2 (neuropilin 2)
- GLIPR1 (GLI pathogenesis related 1)
- MALT1 (MALT1 paracaspase)
- SFRP4 (secreted frizzled related protein 4)
- MYL6 (myosin light chain 6)
- PCDHGC3 (protocadherin gamma subfamily C, 3)
- SDC2 (syndecan 2)
- RNF11 (ring finger protein 11)
- TPM1 (tropomyosin 1)
- ARPC2 (actin related protein 2/3 complex subunit 2)
- FLJ20712 (uncharacterized FLJ20712)
- SNX7 (sorting nexin 7)
- PMP22 (peripheral myelin protein 22)
- TEK (TEK receptor tyrosine kinase)
- RWDD2A (RWD domain containing 2A)
- PCDHGA3 (protocadherin gamma subfamily A, 3)
- CYP2A13 (cytochrome P450 family 2 subfamily A member 13)
- CMKLR2 (chemerin chemokine-like receptor 2)
- MAP1LC3C (microtubule associated protein 1 light chain 3 gamma)
- MFAP5 (microfibril associated protein 5)
- CCN2 (cellular communication network factor 2)
- FSTL1 (follistatin like 1)
- ASPN (asporin)
- CALM2 (calmodulin 2)
- EID1 (EP300 interacting inhibitor of differentiation 1)
- UEVLD (UEV and lactate/malate dehyrogenase domains)
- NOX4 (NADPH oxidase 4)
- GTF2F2 (general transcription factor IIF subunit 2)
- PCDHB11 (protocadherin beta 11)
- DECR1 (2,4-dienoyl-CoA reductase 1)
- DPYSL3 (dihydropyrimidinase like 3)
- THY1 (Thy-1 cell surface antigen)
- MARCKS (myristoylated alanine rich protein kinase C substrate)
- SEMA3C (semaphorin 3C)
- CDK5 (cyclin dependent kinase 5)
- MYL1 (myosin light chain 1)
- SSBP1 (single stranded DNA binding protein 1)
- MYL2 (myosin light chain 2)
- ATP6V1G1 (ATPase H+ transporting V1 subunit G1)
- COL11A1 (collagen type XI alpha 1 chain)
- KIFAP3 (kinesin associated protein 3)
- SRR (serine racemase)
- CNN2 (calponin 2)
- COL1A2 (collagen type I alpha 2 chain)
- TUBB2A (tubulin beta 2A class IIa)
- TMEM50B (transmembrane protein 50B)
- EVI5 (ecotropic viral integration site 5)
- FLG (filaggrin)
- TMEM45A (transmembrane protein 45A)
- NEDD9 (neural precursor cell expressed, developmentally down-regulated 9)
- CNR1 (cannabinoid receptor 1)
- PTPN12 (protein tyrosine phosphatase non-receptor type 12)
- SEC61G (SEC61 translocon subunit gamma)
- HACD2 (3-hydroxyacyl-CoA dehydratase 2)
- EHBP1 (EH domain binding protein 1)
- CEMIP (cell migration inducing hyaluronidase 1)
- ELOVL5 (ELOVL fatty acid elongase 5)
- MRPL17 (mitochondrial ribosomal protein L17)
- BPGM (bisphosphoglycerate mutase)
- ADORA1 (adenosine A1 receptor)
- SLC38A3 (solute carrier family 38 member 3)
- ACTG2 (actin gamma 2, smooth muscle)
- SKIC8 (SKI8 subunit of superkiller complex)
- SKP1 (S-phase kinase associated protein 1)
- RAB23 (RAB23, member RAS oncogene family)
- SGCE (sarcoglycan epsilon)
- RARB (retinoic acid receptor beta)
- MLC1 (modulator of VRAC current 1)
- EDIL3 (EGF like and discoidin domains 3)
- COL8A1 (collagen type VIII alpha 1 chain)
- CRYAB (crystallin alpha B)
- SLN (sarcolipin)
- TASP1 (taspase 1)
- PPEF2 (protein phosphatase with EF-hand domain 2)
- HPD (4-hydroxyphenylpyruvate dioxygenase)
- SERPINE1 (serpin family E member 1)
- SEPTIN11 (septin 11)
- TLR4 (toll like receptor 4)
- ACTG1 (actin gamma 1)
- TGFB2 (transforming growth factor beta 2)
- TRAM2 (translocation associated membrane protein 2)
- RARRES2 (retinoic acid receptor responder 2)
- DNAJB4 (DnaJ heat shock protein family (Hsp40) member B4)
- DLD (dihydrolipoamide dehydrogenase)
- KCNIP1 (potassium voltage-gated channel interacting protein 1)
- DACH1 (dachshund family transcription factor 1)
- CDKN2B (cyclin dependent kinase inhibitor 2B)
- COXFA4 (cytochrome c oxidase associated subunit FA4)
- COPB2 (coat protein complex I subunit beta 2)
- KIFC3 (kinesin family member C3)
- FSHR (follicle stimulating hormone receptor)
- UBE2D4 (ubiquitin conjugating enzyme E2 D4)
- HOXB2 (homeobox B2)
- CAPZA2 (capping actin protein of muscle Z-line subunit alpha 2)
- PFN2 (profilin 2)
- AQP1 (aquaporin 1 (Colton blood group))
- TBC1D19 (TBC1 domain family member 19)
- ENAH (ENAH actin regulator)
- YIPF5 (Yip1 domain family member 5)
- DSTN (destrin, actin depolymerizing factor)
- HCG9 (HLA complex group 9)

Low expression (209):
MGAT5, CCS, MYCL, TUFM, TIMM9, INTS11, SPOCK3, ACVR2B, SRRM1, NSMCE2, GLRA3, PIK3C2B, MTHFD2, MMS19, PCDH11X, PILRA, FOXN2, GPATCH3, TAF4B, DDX54, GSPT1, PPP4R3A, FXYD3, TRAPPC9, MGAT3,
MAZ, PRDM2, MTPAP, RELA, RAD23A, CDADC1, PRORP, TIAL1, SLC8B1, SPEN, ARF6, USP7, TTLL12, ZNF593, ZBTB40, NVL, ASCC1, SNHG3, BTBD2, EP300, TAL1, H3C11, LGALS9, CCNT1, CEP104,
BRD4, UPF2, ZC3H3, TMEM39B, VPS13D, YY1, LCMT1, EXOSC10, HMGA1, METTL1, MAPK8IP2, LIMS2, KCNN1, MARF1, AHR, SLC2A11, GTF3C1, SLCO4A1, GNB1L, ACYP1, MAPT, IL1RAPL1, NR4A1, MKNK2, PVT1,
CRKL, CCNB1IP1, SNU13, ZBTB17, TNFAIP2, LIN28A, FUT7, GREB1, CYP2R1, KDM2A, TCOF1, PDCD11, SLC26A3, ATP2B2, LOC440895, PACS2, EYA3, RUNX3, PICK1, PALB2, GMEB1, TSSK2, GPBP1L1, POLR3D, MMRN2,
WAPL, UBR4, PPRC1, APOL3, SLC29A2, LRP5, PARN, CBX6, GHRHR, NOLC1, ZMAT5, TFAM, TUBA3C, AIP, FCGR3B, HDHD5, HMGXB4, DDX6, ANP32B, HNRNPA3P1, B3GALT4, ANKRD17, NOP53, ABCA7, BMX,
STXBP2, ZNF702P, ACTR5, ZNF410, KRT8P12, FMO4, OTUD4, PTP4A2, RSL1D1, PPP2R5A, CH25H, ASXL2, IL27RA, PUM1, NCOA2, SAMM50, MCM3AP-AS1, ST6GAL1, DICER1, TRAP1, CEBPB, DDIT4, CEBPG, KCNA10, ZDHHC11,
PHACTR4, CNTNAP2, CHERP, ENOSF1, CKMT2, DDX21, REST, PITPNC1, CEP250, UBIAD1, PCK2, AGAP4, HOXA6, PRKCD, ALDOC, CASP5, SLC1A5, THAP7, RAC2, KPNA6, PABPN1, CBFA2T3, CAD, SLC29A3, NUP50,
EIF3A, FBXO7, PHOX2A, SNW1, FBXL15, CC2D1A, PRKCH, RBM15, FIP1L1, WARS1, RERE, MMP3, YLPM1, N4BP1, LDB1, CHRNB3, MIF, KLHL26, BRPF1, SMG7, YTHDF1, SF1, MID1IP1, ZFYVE26, GSK3B,
MTA1, ATF7IP2, ANGEL1, RCOR1, UBTF, THRAP3, POLL, PPM1A, IPO4

Gene set: KNS-81-FD
